# TG(20:2n6/16:1(9Z)/20:4(5Z,8Z,11Z,14Z))

Organism: Homo sapiens
Source: Harmonizome dataset HMDB Metabolites of Enzymes
Set type: metabolite
Association: protein-metabolite associations by manual literature curation
Measurement: association by literature curation

Genes (34):
APOA1, APOA4, APOA5, APOB, APOC3, APOE, CD36, CEL, CES1, CETP, CPT1A, CPT1B, CPT2, DGAT1, DGAT2, LIPA, LIPC, LIPE, LIPF, LIPG, LPL, MGLL, MOGAT1, MOGAT2, MOGAT3,
MTTP, P4HB, PLB1, PNLIP, PNLIPRP1, PNLIPRP2, PNPLA3, PNPLA4, SLC27A1

Link: http://www.hmdb.ca/metabolites/HMDB53370
